microRNA set: regulation of glial cell differentiation (GO:0045685)
Species: Homo sapiens
Database: miEAA, GO Annotations indirect mature

microRNAs (14):
- hsa-miR-514a-5p
- hsa-miR-19a-3p
- hsa-miR-193b-3p
- hsa-miR-27a-3p
- hsa-miR-9-5p
- hsa-miR-19b-3p
- hsa-miR-370-3p
- hsa-miR-10b-5p
- hsa-miR-374a-5p
- hsa-let-7e-5p
- hsa-miR-20a-3p
- hsa-miR-107
- hsa-miR-193a-3p
- hsa-miR-27b-3p
